microRNA set: NONMMUG018595
Species: Mus musculus
Database: miEAA, NPInter precursor

microRNAs (1):
mmu-mir-29a
